# monoatomic cation homeostasis

Organism: Macaca mulatta
Source: Gene Ontology annotations
Aspect: biological process
Further genes annotated only to more specific terms: 342
Evidence codes: IBA biological aspect of ancestor; IEA electronic annotation

Any process involved in the maintenance of an internal steady state of monoatomic cations within an organism or cell. Monatomic cations (also called simple cations) are cations consisting of exactly one atom.

Genes annotated directly (3):
- FBXL5 (F-box and leucine rich repeat protein 5): involved in, IEA
- UNC80 (unc-80 homolog, NALCN channel complex subunit): involved in, IBA
- WNK1 (WNK lysine deficient protein kinase 1): involved in, IEA

Identifier: GO:0055080
Parent terms: is a monoatomic ion homeostasis
Child terms with annotated genes: regulation of pH (68); magnesium ion homeostasis (9); intracellular monoatomic cation homeostasis (307); copper ion homeostasis (7); manganese ion homeostasis (5); calcium ion homeostasis (152); potassium ion homeostasis (18); sodium ion homeostasis (23); multicellular organismal-level iron ion homeostasis (12)
